Left bundle branch block
Homo sapiens, Enrichr library PheWeb 2019

Set type: genes mapped to variants associated with a trait
Resource: http://pheweb.sph.umich.edu/

Genes (18):
- ARHGAP31 (Rho GTPase activating protein 31)
- CDH18 (cadherin 18)
- HEXA (hexosaminidase subunit alpha)
- IQCJ (IQ motif containing J)
- IQCJ-SCHIP1 (IQCJ-SCHIP1 readthrough)
- KAZN (kazrin, periplakin interacting protein)
- NLRP2 (NLR family pyrin domain containing 2)
- OPRM1 (opioid receptor mu 1)
- PAX7 (paired box 7)
- PLPP4 (phospholipid phosphatase 4)
- PTN (pleiotrophin)
- RDH13 (retinol dehydrogenase 13)
- SAE1 (SUMO1 activating enzyme subunit 1)
- SAMD5 (sterile alpha motif domain containing 5)
- TAB3 (TGF-beta activated kinase 1 (MAP3K7) binding protein 3)
- VANGL1 (VANGL planar cell polarity protein 1)
- ZFR2 (zinc finger RNA binding protein 2)
- ZNF362 (zinc finger protein 362)
